Organism: Homo sapiens
Source: Harmonizome dataset PFOCR Pathway Figure Associations 2023
Set type: pathway

Genes (7):
- FADD (Fas associated via death domain)
- LTA (lymphotoxin alpha)
- LTBR (lymphotoxin beta receptor)
- RELA (RELA proto-oncogene, NF-kB subunit)
- TNF (tumor necrosis factor)
- TRADD (TNFRSF1A associated via death domain)
- TRAF2 (TNF receptor associated factor 2)

Gene list: PMC1782125__F2
(a)Signal transduction of TNFRI (Pathway Figure Optical Character Recognition, )
Study: PMC1782125
Link: https://pfocr.wikipathways.org/figures/PMC1782125__F2.html
